# ZNF681 (zinc finger protein 681)

Organism: Homo sapiens
Source: ChEA3 tissue library, colon
Content: genes co-expressed with the factor in samples of this tissue

Co-expressed genes (300):
TRMT9B OLAH ZNF284 ZNF675 ZNF774 ZNF813 RHD PGBD4 RP11-386I23.1 PCDHA10 EYS NANOG ZNF527 HTN3 ZNF382 RP11-74M13.4 ZNF99 ZNF726 YWHAQP5 ZNF835 ZNF234 PXMP4 ZDHHC15 FBXL20 ZNF506
USP8 LRRC2 PATE4 NEGR1 WDR17 CFAP251 KIAA2012 GK5 ZNF426 GPR82 KIF6 ZNF85 ASPA KIR3DX1 ZNF611 SSTR2 CLN5 FRK HNRNPA1P54 RP11-809N15.3 MTND1P10 SLC19A4P BNIP3P28 PLEKHA5 MYCBPAP
MLANA ZNF493 CCDC122 DMAC2L ZNF850 KLRD1 GRM7 ZNF562 ZNF383 TSPAN10 RP11-58E21.1 P2RX5-TAX1BP3 ZNF26 VWA5B1 STMND1 NIFKP4 ZNF891 SLC1A6 FAM221A C2orf81 UNC13C KCNA7 MAGI2 CACNG8 ZSCAN30
NPFFR1 CNR2 PDE6A RP11-307A17.2 ADAM29 MCF2L2 ZNF445 CACNA1A ZNF766 PDE11A KYNU MTO1 RPS6KA5 TMEM116 PLA2G2C CCDC125 AP006285.1 AP006285.2 TCAF2 AKR1B15 CYP4F8 CATSPER2 SAG ZKSCAN3 OPA3
NPAP1 RP11-77H9.1 MPV17L TERB1 RNF222 TOGARAM2 CTB-167G5.6 SLC36A2 HTN1 CCDC144A FAM228B SLITRK5 SLC35E3 CFLAR ZNF554 ME2 RP5-1000K24.2 GTF2IP11 ZNF101 ZNF713 EFCAB12 TTC39B ZNF480 PCDHA4 PUS7L
FAM9B ZFP14 ZNF844 LYRM7 CFAP107 FGF13 DMC1 LCLAT1 GALR1 KCNB1 ARHGAP28 FAM221B BEND2 NTRK3 DNAH7 POU5F2 ZNF765 RBM22P2 ZNF626 GRM6 SLC25A16 HMGB1P39 CFAP221 SPATA6L ADGRD2
MORN3 PLEKHA1 ZNF333 L3MBTL4 NIM1K LINC02898 CFAP74 RNF125 MYLK3 ADAM32 ZNF793 RP11-346I3.2 UNC80 CD300LG KLF8 RGSL1 LDHAL6CP SERPINB10 SCRG1 RP11-294O2.1 SLFN12L SLC4A8 INTU CYB5R5 RP11-624J6.2
OR11A1 SPTLC3 ANKRD30B ANGPT4 TECRL FOXL2NB ZNF430 PLEKHD1 RP11-169L17.3 SPATA31C1 CLLU1 CNKSR3 KRTAP9-6 PDE4DIP ASB18 VENTXP4 NEK5 PKD1L2 PCDHA9 MRLN CCL16 CEACAM22P LRRC36 SRD5A1 SLC26A8
STK33 CFAP69 SLC16A7 THAP6 OPRM1 TMEM213 HELB TMC2 ATXN3 ZNF253 ZNF670-ZNF695 FRRS1L CYP3A43 ZBTB8B ACADL ZNF486 SCAND2P ZNF791 ZNF225 ABCA9 AVL9 FAM241A ABHD18 TMEM106B OLA1P3
TCTN1 CYP46A1 ZNF780A KCTD19 ZNF285 ZNF470 LAMB4 KIN MTRFR RP1-34L19.1 ENAM AP003068.18 SEC14L6 TPTE2P2 ZFP82 IQCF3 FBXO15 RP5-961K14.2 ZNF667 ZNF788P TTC7B KLF2P4 ZNF268 RP11-531F16.3 SNTN
ZNF829 CCNB3P1 PCDHGA6 AC083899.1 A2ML1 TRAPPC2 DRAXIN SLC36A3 IDO2 ZNF814 MACROD2 SLC30A8 PINLYP EPPIN ASB3 FTO C8orf34 ERVW-1 NUGGC SHISA9 TP63 GABPB2 CYP27C1 SFXN2 AL023806.1
ZNF716 WDPCP ZNF347 TMEM78 PARP15 CIMIP5 CCDC30 CSPG4P12 RP11-362F19.2 HRH4 HYAL4 TPH2 AC008132.13 PPIP5K2 WDR31 TMEM192 XKR4 TMPRSS11B WHAMMP2 AC110926.4 CPAMD8 CDKL5 C2orf92 FAM74A4 CTD-2554C21.2
